# Alzheimer disease susceptibility to

Organism: Mus musculus
Source: miEAA, MNDR precursor

microRNAs (6):
- mmu-mir-361
- mmu-let-7i
- mmu-mir-181c
- mmu-mir-148b
- mmu-mir-107
- mmu-mir-376b
